PIM1 (Saccharomyces cerevisiae): relations recorded in curated interaction databases

PIM1 interacts with CDC123 (IntAct) [PMID 16429126]; COX20 (BioGRID) [PMID 27550809]; IDH2 (IntAct/BioGRID) [PMID 11805826, 16429126]; LSG1 (IntAct) [PMID 16429126]; MDN1 (IntAct) [PMID 16429126]; MRT4 (IntAct) [PMID 16429126]; NMD3 (IntAct) [PMID 16429126]; PHB2 (BioGRID) [PMID 20150421]; RPL10 (IntAct) [PMID 16429126]; RPL13A (IntAct) [PMID 16429126]; RPL18A (IntAct) [PMID 16429126]; RPL27A (IntAct) [PMID 16429126]; RPL3 (IntAct) [PMID 16429126]; RPL36A (IntAct) [PMID 16429126]; RPL5 (IntAct) [PMID 16429126]; RPN1 (IntAct) [PMID 16429126]; SSA1 (IntAct) [PMID 19536198]; SSA2 (IntAct) [PMID 16429126, 19536198].